Organism: Candida albicans SC5314
Source: Gene Ontology annotations
Aspect: biological process
Evidence codes: IBA biological aspect of ancestor

Genes annotated directly (1):
- CAALFM_CR08050CA (uncharacterized protein): involved in, IBA

GO term: cellular response to sulfate starvation
Any process that results in a change in state or activity of a cell (in terms of movement, secretion, enzyme production, gene expression, etc.) as a result of deprivation of sulfate.
Identifier: GO:0009970
Synonyms: cellular response to sulphate starvation
Parent terms: is a cellular response to starvation
